Organism: Homo sapiens
Source: Harmonizome dataset COSMIC Cell Line Gene Mutation Profiles
Set type: cell line
Association: gene-cell line associations by mutation of gene in cell line
Measurement: gene mutation by data aggregation

Genes (654):
HS2ST1, CNTNAP4, UBE2M, ZDHHC5, SENP3, SACK1B, USP40, ATP11A, FLT1, MCM10, KLHDC3, TNRC6A, POLR1A, RAD17, CDH26, CYP2A7, FAM47C, AMDHD1, CTNNA2, MDGA1, ZBTB32, UBA7, APBA1, AKT1, ABCA12,
SH2D3A, PARP3, NAGA, DUSP10, VPS4A, PKD1, ALPG, QSER1, RPL32, PCDH12, LCA5, XIRP1, BRIP1, HTR1F, DKK1, FGFR1OP2, PHKB, PCNT, ZSCAN16, ITGA2B, DPYD, TAX1BP1, OBI1, SEPTIN8, DNMT3L,
ERO1B, SLC75A1, WWC3, PARS2, TAS2R31, PRDM9, PCDHB5, KCNC2, LRRC69, RNF151, TEX101, GRM6, CDK13, TAS2R43, BICD2, FOXM1, MCM3, VIRMA, CRTC1, RTKN2, APPL2, ITGA2, GRWD1, PLCE1, ZBTB37,
SMG9, MED13, EZH1, RANBP3, NANOS3, SPHK1, STK32C, ZNF76, TUBA3C, FGD6, NAGS, KIF3A, THOC7, PCSK5, PRAMEF17, TAF10, LYST, ZNF235, CELSR3, ITIH5, PWP2, DLST, SRF, MYLK4, LAD1,
COL2A1, FRRS1, CCDC6, ZNF404, TEP1, SPHK2, TTN, DSG2, IFI27L1, RNF10, PYHIN1, DQX1, NOTCH1, OLFML2B, SCNN1A, CACNA2D3, ADAMTS5, AHNAK2, SGMS2, OR1L6, RPS12, PAK1, ZNF528, NOL8, OR10J1,
GADL1, ZNF700, ZNF106, KLHL31, NOX5, LPCAT4, ZNF764, KCNJ15, ODAD1, GNPTAB, LILRA4, MALT1, SFXN2, WTAP, CHD9, ATP8B4, CDH12, TTLL13, MAGED1, ANO5, VAV3, RYR3, MMP10, PLPPR2, CHD5,
ASH1L, CTNNA3, MTR, ESF1, USP6, GAL3ST4, OSBPL10, KEL, ENPP3, SLC9A2, BIRC6, RIPK4, TOPBP1, FBN1, ZNF626, MICU3, MTRR, CSMD3, SLC1A6, LETM1, EEF2, NEB, SF3A1, DCAF8, SACK1E,
PUS1, ETNK2, ACOT6, DDX25, PIK3CA, GARS1, OPRPN, MAGEC1, UTRN, KIF20B, WDR62, RETSAT, DNAH17, KIF1A, PHF14, STAB1, ZC3H10, GOSR2, SOCS1, FAM9A, MYO10, TIMCC, DST, EPC2, SUN2,
NRN1L, ASL, CAPN1, PPP4R2, DAB2, VWF, BBS9, SUGP1, NAB2, ADAMTSL2, PRSS54, ARHGEF26, UBAP1, MKRN2, MRPL50, MBD3L1, PPP1R3D, MINDY4, EIF4ENIF1, ZBTB48, NEFH, TESPA1, PGLYRP3, BCL9L, RASGRF2,
PROCR, DEAF1, SPON2, TG, HCFC1, UHRF1, RIPOR1, DCTN1, UTP4, KL, PKHD1L1, GLRA3, NFS1, MUC16, SLC4A8, PNPLA6, NGLY1, PPFIBP2, PTPRB, PLA2G4D, MUC5AC, PLEC, MKNK2, FBRS, ADAM10,
KIR3DL2, MYO18A, HIRA, OR8U3, SEMA6D, CD200R1L, NFAT5, GRIN2C, HLA-C, CATSPER2, PRP4K, POLQ, SAP130, ABCA6, MZF1, MTG1, INTS2, ANKRD52, DLEC1, MINAR1, INPP4A, NPAS2, CACNA1E, MYCBPAP, C1QTNF1,
TRIM14, SLC29A3, DPP7, USP34, SRCAP, SAMD4A, LRFN4, KIF17, SLC6A14, TRRAP, COL5A2, CSF2RB, NIBAN3, NPTN, AQP1, TULP4, PTPRG, ITM2C, GTPBP4, LAMA4, PATJ, MYO16, LHX3, SUSD4, TF,
MMP9, CTCFL, SLC38A12, PRKCZ, KRTAP20-1, GZF1, METTL17, EAPP, USP6NL, TMPRSS13, AGO1, KIAA1671, ZNF267, RAB3IP, ZRANB1, RSKR, CUX1, TTLL5, EPHA6, KIF7, PPFIA2, CAMK2B, KCNH5, EEFSEC, MTREX,
DISP2, PEX6, NIBAN2, LCORL, UTP14C, PBRM1, PTPN6, NIPAL2, ATP2A1, CCDC180, ADAMTS13, TAS2R46, CYSLTR1, SDC3, TP53, CYP4Z1, PPP1R1B, CELSR2, NT5C1B, NRXN1, USP4, EPPK1, LTK, RPA1, MUC17,
ADGRV1, DSCAM, TTC14, NECAP2, AQP9, SLC26A2, MRC2, AQP3, ZNF28, GOLIM4, GPRIN1, TSKS, SLCO3A1, TMEM64, FAHD2B, ACE, SIDT2, ZNF846, CITED2, THOC5, CLEC16A, SRGAP3, SSBP1, NCOR2, DMBT1,
ECEL1, RIF1, TFCP2, SYMPK, ADAT3, ITGA7, FCRL3, NUP98, F9, TRERF1, ADAMTS18, NR1D2, BCR, PTPRS, SPPL2A, DNAH11, UBR2, APOLD1, TRAF2, ADAMTS8, B9D2, LGALS4, H2BW2, TMEM106A, GOLGA8R,
C1QTNF12, FBXL16, ENTPD3, CCNG2, PCDHGA5, CALHM4, NUTM2G, SLC25A40, HTR3D, DEPDC5, COL28A1, MATN2, LSM5, GH1, RNF213, BCL11A, OR6S1, SLFN5, MAP7D3, SYCN, TMEM80, SH3PXD2A, KIR2DL4, TRIP12, GARNL3,
FILIP1L, TCOF1, AGAP6, DPP4, PI4KA, ATG16L2, EHD3, OR7A2P, NKD2, KIF26B, ADD3, SEPTIN7P9, COL6A3, ATP5F1D, CUL7, SNX31, FRYL, ZNF487, PLIN5, IGF2BP2, CDK5RAP2, TANC1, MXI1, FKBP3, ZNF214,
PARPBP, KIAA1210, ADGRG1, LRRC8B, MYL6, MTF1, SIDT1, IQSEC3, PLCG2, SGSM1, KIR3DL1, HNRNPF, SARDH, MUC4, ASXL2, SPATA4, PTPRM, SYCP2L, RPS6KA2, GOLGA8J, TSLIG3A, RIPK3, NUTM2F, SPAG17, UBR3,
CREB1, PGAP6, SLC9A4, HYDIN, CCDC144A, KIAA0319L, LRCH3, CENPW, ZNF667, KCNT1, BCAN, NHSL3, PDGFRB, ARHGDIG, PLA2G4E, SLAMF9, SIX4, ARHGAP25, ASGR1, EPHA3, GPR132, GRB2, SLCO2B1, CEP97, TMED2,
WDFY4, SCN10A, EML4, GLYAT, LAMC3, TMC1, HARS1, SLC35A5, POPDC2, ATG9B, MFSD2A, ZNF208, NBPF14, MUC12, CHRDL1, INSC, SLC25A39, CCDC150, EFCAB5, PLCH1, PLIN4, TMEM186, CYP11B2, ALG11, RETREG1,
EMILIN3, TNFSF8, CRACD, RFNG, CTH, THAP7, SASS6, MUC6, IARS2, LAMC2, MLX, SLC5A9, RPL7, RHBDF1, CGB2, ZNF185, GEMIN4, CARMIL3, PTPRF, DVL3, NLRC3, MUC5B, APOL2, MIPEP, SYCP3,
EPB41L4B, DHRS9, TSPAN32, MEP1A, CGN, RPRM, SALL1, MYH15, TRIM66, CLSPN, LTBP4, ACP1, CHRNA3, RTTN, INSRR, KMT2C, SYT15, FAT2, FAT1, FARSB, TAOK3, AMBRA1, PKD1L1, KIFC2, IL16,
USH2A, PRKCI, TRAM1, ADAMTS1, MKI67, ADGRL4, CRTC3, ZNF878, KRT15, GALC, PCYOX1L, FKBP10, EFCAB7, STK32B, RYR1, DHRS7B, NUDT15, ANGPT4, MYBBP1A, EHBP1L1, CWC22, C2, AP4M1, GATA5, IHH,
DZIP1L, PNMT, DNAH7, NOP56, ZC3H7A, ZFHX4, EPB41L4A, SULT2A1, EDC4, HERC3, TFAP4, SDK2, LRFN1, PLPPR5, FER1L6, FOXO1, ZFHX2, WNK4, SPG7, ADAM29, SPTBN5, SPAG4, EIF2B4, PDCD11, ZBTB16,
DMP1, CELF3, FAM167A, RAPH1, WFDC1, XAF1, PPIL6, ITGB4, EPB41L1, CDC42EP4, DNAJC8, NUP54, RLBP1, R3HDM1, ICAM5, FNDC3B, CUX2, JUP, GPX5, ZDBF2, MEX3D, RASA3, H1-1, ATXN3, PDS5B,
BRCA2, ACMSD, DNAH3, SLC2A3

Set: BFTC-909
disease: carcinoma, transitional cell (Cell Line Ontology, CLO_0001949)
